# Decrease in appetite

Organism: Homo sapiens
Source: DisGeNET, all sources
Class: Sign or Symptom

Score 0.1 to 0.3 (33):
ABL1, ATRX, BCR, BRCA1, BRCA2, RUNX1, CDKN2A, DAXX, TYMP, GNAQ, KRAS, KRT1, KRT10, SMAD4, PCCA, PCCB, PIK3R1, POLG, SLC2A2, TGFB1, TP53, TRIP12, SLC25A13, PALLD, RRM2B,
SEPSECS, PIGG, SLC39A4, RHBDF2, PALB2, MGME1, SLC25A26, NAGS

Score below 0.1, mostly text-mined (29):
GCG, GLP1R, LEP, EHMT1, ZGLP1, ALB, APP, CCK, COMT, DBT, DPP4, EGFR, GHSR, GPT, MC4R, MUC1, SLC6A4, SLC25A1, ADIPOQ, NAMPT, SLC17A5, GHRL, ARID4B, RCBTB1, WNK1,
WNK4, FTO, CDAN1, GOLGA6A

UMLS: C0232462
